# Small Uterus MP:0002637

Organism: Mus musculus
Source: Enrichr library MGI Mammalian Phenotype Level 4 2024
Set type: genes associated with a phenotype
Resource: http://www.informatics.jax.org/

Genes (47):
Arid5b, Rbms1, Sacs, Trim25, Sp4, Adnp2, Mink1, Notum, Ggh, Ash1l, Edn2, Fancl, Nhlh2, Kiss1r, Cep55, Hsd17b4, Wnt7a, Rnf135, Lepr, Gramd2a, Dop1a, Egr1, Npr2, Kiss1, Trim13,
Cyp27b1, Cftr, Gnrh1, Wdr11, Aqp4, Slc29a3, Esr1, Lhx3, Postn, Snd1, G2e3, Phip, Phrf1, Cyp19a1, Hmga2, Fshb, Adamtsl3, Fshr, Timm13, Brd9, Nr2c2, TP63
